Disease: dystonia 22, adult-onset
Species: Mus musculus
Database: Alliance of Genome Resources disease annotations
Description: A dystonia characterized by focal dystonia or tremor and mild cognitive impairment that has material basis in homozygous missense mutation in the TSPOAP1 gene.
Identifier: DOID:0060967
Synonyms: DYT22AO
Parent terms: is a autosomal recessive disease; is a dystonia
Evidence codes: IEA electronic annotation

Associated genes (1):
- Tspoap1 (TSPO associated protein 1): implicated via orthology, IEA based on TSPOAP1 (Hsa)
